# hyperlipidemia

Organism: Rattus norvegicus
Source: Rat Genome Database, Mammalian Phenotype annotations

abnormally high concentration of lipids in the circulating blood

Genes whose perturbation gives this phenotype (1):
- Lepr (leptin receptor): PMID:11500530

Identifier: MP:0001548
Synonyms: hyperlipaemia; hyperlipemia; hyperlipidaemia; lipaemia; lipemia
Parent terms: is a abnormal circulating lipid level; is a increased lipid level
